Disease: multiple epiphyseal dysplasia
Species: Mus musculus
Database: Rat Genome Database disease ontology annotations
Description: An osteochondrodysplasia that has material basis in defective cartilage mineralization into bone which results in irregular ossification centers of the located in hip or located in knee. The disease has symptom fatigue, has symptom joint pain.
Identifier: DOID:12721
Synonyms: epiphyseal dysplasia; MED; polyepiphyseal dysplasia
Parent terms: is a osteochondrodysplasia
Child terms with annotated genes: multiple epiphyseal dysplasia 5 (1); multiple epiphyseal dysplasia 4 (1); multiple epiphyseal dysplasia 7 (1); multiple epiphyseal dysplasia 1 (2); multiple epiphyseal dysplasia due to collagen 9 anomaly (3); multiple epiphyseal dysplasia with myopia and deafness (1)
Evidence codes: IAGP association of genotype and phenotype; ISO sequence orthology

Genes annotated directly (8):
- Slc26a2 (solute carrier family 26 (sulfate transporter), member 2): ISO from ClinVar PMID:10465113
- Fgfr1 (fibroblast growth factor receptor 1): ISO from ClinVar PMID:25741868
- Comp (cartilage oligomeric matrix protein): IAGP from MouseDO; ISO from ClinVar PMID:11565064
- Yars2 (tyrosyl-tRNA synthetase 2 (mitochondrial)): ISO from ClinVar PMID:25638461
- Col9a2 (collagen, type IX, alpha 2): ISO from ClinVar PMID:25741868
- Alpl (alkaline phosphatase, liver/bone/kidney): ISO from ClinVar PMID:10679946
- Cant1 (calcium activated nucleotidase 1): ISO from ClinVar PMID:28492532
- Matn3 (matrilin 3): ISO from ClinVar PMID:11479597

Further genes annotated to more specific terms (4):
- Col1a1 (collagen, type I, alpha 1)
- Col2a1 (collagen, type II, alpha 1)
- Col9a1 (collagen, type IX, alpha 1)
- Col9a3 (collagen, type IX, alpha 3)
